ACADSB (Homo sapiens): relations recorded in MSigDB transcription factor motif sets

ACADSB has its expression controlled by AHR; ALX1; BPTF; IL10; MEIS1; MYOD1; PAX2; PAX8; PRRX2; SP1; SP3; TCF3; TGIF1; TRAF4; VSX1.